Disease: Psychomotor Disorders
Species: Homo sapiens
Database: DisGeNET, curated associations
UMLS: C0033922
Class: Mental or Behavioral Dysfunction

Associated genes (7):
- ABAT (4-aminobutyrate aminotransferase): score 0.30; CTD; 1 papers
- CRH (corticotropin releasing hormone): score 0.30; CTD; 1 papers
- ERCC6 (ERCC excision repair 6, chromatin remodeling factor): score 0.30; CTD; 1 papers
- FOLR1 (folate receptor alpha): score 0.30; CTD; 1 papers
- MECP2 (methyl-CpG binding protein 2): score 0.30; CTD; 1 papers
- RPS6KA3 (ribosomal protein S6 kinase A3): score 0.30; CTD; 1 papers
- VDAC1 (voltage dependent anion channel 1): score 0.30; CTD; 1 papers
